Organism: Homo sapiens
Source: ChEA3 tissue library, upper GI
Content: genes co-expressed with the factor in samples of this tissue

Co-expressed genes (300):
RP11-12A20.4, RP11-20I23.3, CICP3, RP11-392A14.9, CHCHD4P3, RP11-599B13.9, PCNPP5, MTND6P2, AC125238.2, GSTP1P1, CAP1P2, AKR1B10P1, VDAC2P3, RP4-539M6.18, SLC46A2, RP5-1055C14.6, NPM1P34, BNIP3P4, SPRR2G, RP11-296P7.4, BX255923.2, CYP2A6, SNX18P12, CLNS1AP1, AC069282.6,
ZC2HC1B, KRT27, AC006539.3, RP11-397P13.6, SIT1, TPI1P3, GAPDHP49, RP4-576H24.4, CTC-518B2.8, HNRNPA3P7, SPRR4, ALOXE3, RP11-45M22.4, CBX3P9, AC112497.1, IL36RN, FTH1P21, AC004951.5, C10orf105, RGS9BP, SLC16A11, RP11-493G17.4, FAM204BP, H2AC4, RP11-390P2.2,
S100A7A, TAS1R3, AC009014.3, SPRR2F, RNF224, RBMS1P1, RAB44, ANKRD20A9P, MTND5P12, PHYH, CTD-3148I10.9, CIMAP2, PRSS22, HSPE1P2, TMEM45B, SNX18P7, CYP4F11, HINT3, ALOX12B, PRMT3, MAP3K9, SCUBE2, PFAS, PCARE, HSPA8P8,
TEPSIN, HNRNPA1P33, H2AC11, SPMAP2, DNAJB12, PROK2, ZGPAT, IL36G, NEK8, NKX2-8, PCDHGA11, MTCO1P24, CXCL13, ING5, ACTL10, LLNLF-173C4.1, FAM157A, H3C10, NUTM2E, RNF17, HRNR, ACAP3, ITGB1BP2, RAX, CRPPA,
PDZK1IP1, RASL10A, RP11-206L10.2, SNX18P24, GNAT2, SUMO2P17, CTD-2207O23.3, PM20D1, RP11-490H24.5, ZPR1, U91328.2, SPCS2P4, H2AC12, ATP8B5P, IL20RB, NBPF10, GPD1, MTCO2P12, SETP5, NKPD1, GFAP, RAB5CP1, SDR42E1, H3C8, PML,
RP4-576H24.2, RNF19B, EPHX3, H2AC21, SLC22A23, KRT16P2, FAR2P4, MTND5P11, MTRNR2L3, ABHD17C, ADGRF3, ZMYM2, MMP8, UST, CEACAM21, PPP1R27, TANGO2, CXCR6, C19orf48P, KRT16P1, IRF3, HEPHL1, ADRB2, VDR, SLC34A3,
SLC38A6, RPL3, H3C12, CYP2D6, RALGAPA1P1, AP1S3, CLIC3, GAN, GRB7, H2BC7, DUSP7, RAET1L, GNPTAB, ITGB7, MAGED4, CTD-3105H18.16, OSTCP1, ABHD17AP3, GDF7, NOS2, CACYBPP1, HCAR3, FASTKD4, SPRR2E, GALNT14,
RNF225, RPL3P2, FBXW10B, AQP7, CYP4F30P, H2BC10, RP11-1223D19.2, KLC1, DUSP5, RP11-618P17.4, PSG4, EWSR1, TBC1D10C, RP11-12J10.3, BRAT1, IL1R2, RP11-488L18.4, RP11-177C12.1, H2BC13, GABRE, NPM1P14, MICOS10-NBL1, FSD2, SPRR1B, H3C15,
H3C14, ICAM5, SEMA4B, TFAP2A, ITFG1, FHIP1A, PLEKHA7, DTX2, DUOXA2, CD300C, ABCF3, FAM25G, WBP11P1, CEACAM1, GOLGA6L1, FAM27E3, C6orf132, FOXE1, CDH16, RGPD8, SHCBP1L, PPP2R2C, GPR157, CTU1, PRDM4,
ZNF812P, RTEL1P1, CH17-260O16.1, ITPKC, H3C1, SIAE, H4C1, C9orf43, OR8B7P, EHD2, H2BC17, CAMK1G, SNHG32, RP11-361M10.3, JAM3, TFCP2L1, ARK2N, MBOAT1, GABRP, SMURF2, OVOL1, CYSRT1, PRSS27, USP31, EDEM1,
RPS10-NUDT3, RP11-140L24.4, COX20P1, FRRS1, MUC22, HES7, SACK1G, RTN4RL1, C2, SEMA3F, PHB2, H4C5, KIAA1217, GMIP, ADGRG3, EPOP, ZFP41, ZNRF2, H2BC14, DOC2B, TEX101, INSIG1, OTOP3, PRDM1, GIPC1,
NOP53, SPTBN5, DPP9, SOCS7, ABTB3, TAF1D, ENTPD7, OGFRL1, NDUFS7, SLC28A3, DENND1C, PLEKHM1, H2BC18, H3C13, XKRX, RP11-104G3.2, PIK3CD, RP11-27I1.4, RACK1, PLA2G3, RP11-561C5.4, CTD-2192J16.24, EPHA2, ALOX15B, PCDHGB5

Transcription factor: ZNF133 (zinc finger protein 133)
